Organism: Drosophila melanogaster
Source: Gene Ontology annotations
Aspect: biological process
Evidence codes: IDA direct assay; IGI genetic interaction

Genes annotated directly (2):
- iPLA2-VIA (calcium-independent phospholipase A2 VIA): involved in, IDA PMID:29909971; IGI with lace PMID:29909971; IGI with Vps26 PMID:29909971
- SMSr (Sphingomyelin synthase related): involved in, IDA PMID:19506037

Further genes annotated to more specific terms (1):
- Pex3 (Peroxin 3)

GO term: regulation of ceramide biosynthetic process
Any process that modulates the frequency, rate or extent of a ceramide biosynthetic process.
Identifier: GO:2000303
Synonyms: regulation of ceramide anabolism; regulation of ceramide biosynthesis; regulation of ceramide formation; regulation of ceramide synthesis
Parent terms: is a regulation of sphingolipid biosynthetic process
Regulates: regulates ceramide biosynthetic process
Child terms with annotated genes: positive regulation of ceramide biosynthetic process (2)
